ubiquitin-dependent endocytosis (GO:0070086)
Homo sapiens, miEAA, GO Annotations indirect mature

microRNAs (70):
hsa-miR-27b-3p hsa-miR-6867-3p hsa-miR-4290 hsa-miR-377-3p hsa-miR-15a-5p hsa-miR-7110-3p hsa-miR-370-5p hsa-miR-15b-3p hsa-miR-660-3p hsa-miR-185-5p hsa-miR-211-5p hsa-miR-5739 hsa-miR-6810-3p hsa-miR-188-3p hsa-miR-8485 hsa-miR-6833-3p hsa-miR-4768-5p hsa-miR-5188 hsa-miR-1208 hsa-miR-2115-3p hsa-miR-4487 hsa-miR-6853-3p hsa-miR-16-1-3p hsa-miR-4755-3p hsa-miR-6893-3p
hsa-miR-370-3p hsa-miR-2117 hsa-miR-4469 hsa-miR-1260a hsa-miR-4287 hsa-miR-5193 hsa-miR-7113-3p hsa-miR-1260b hsa-miR-5088-3p hsa-miR-1298-5p hsa-miR-3156-3p hsa-miR-138-5p hsa-miR-4713-5p hsa-miR-6734-3p hsa-miR-6817-3p hsa-miR-144-3p hsa-miR-3160-3p hsa-miR-4662a-5p hsa-miR-4711-3p hsa-miR-892a hsa-miR-6760-3p hsa-miR-5091 hsa-miR-4667-3p hsa-miR-629-3p hsa-miR-335-5p
hsa-miR-4273 hsa-miR-4685-3p hsa-miR-1976 hsa-miR-128-3p hsa-miR-216a-3p hsa-miR-3681-3p hsa-miR-1304-3p hsa-miR-8064 hsa-miR-27a-3p hsa-miR-7106-3p hsa-miR-6089 hsa-miR-7156-5p hsa-miR-556-5p hsa-miR-548q hsa-miR-5189-3p hsa-miR-342-3p hsa-miR-26b-3p hsa-miR-6873-3p hsa-miR-558 hsa-miR-483-3p
